# somite development

Organism: Homo sapiens
Source: Gene Ontology annotations
Aspect: biological process
Evidence codes: IBA biological aspect of ancestor; IEA electronic annotation; IMP mutant phenotype; ISS sequence or structural similarity

The progression of a somite from its initial formation to the mature structure. Somites are mesodermal clusters that are arranged segmentally along the anterior posterior axis of an embryo.

Genes annotated directly (5):
- FRZB (frizzled related protein): involved in, IEA
- MEOX1 (mesenchyme homeobox 1): involved in, ISS; IBA; IEA
- MEOX2 (mesenchyme homeobox 2): involved in, IBA
- PPP2R3A (protein phosphatase 2 regulatory subunit B''alpha): involved in, ISS PMID:16567647
- PTCH1 (patched 1): involved in, IMP PMID:8681379; IEA

Genes annotated directly: involved in, ISS; IEA (5):
IHH, LOXL3, MTHFD1, SHH, SMO

Further genes annotated to more specific terms (21):
- MESP2 (mesoderm posterior bHLH transcription factor 2)
- SFRP2 (secreted frizzled related protein 2)
- COBL (cordon-bleu WH2 repeat protein)
- TBXT (T-box transcription factor T)
- CRB2 (crumbs cell polarity complex component 2)
- MESP1 (mesoderm posterior bHLH transcription factor 1)
- FOXC1 (forkhead box C1)
- FOXB1 (forkhead box B1)
- TAF10 (TATA-box binding protein associated factor 10)
- DLL1 (delta like canonical Notch ligand 1)
- LFNG (LFNG O-fucosylpeptide 3-beta-N-acetylglucosaminyltransferase)
- PLXNA2 (plexin A2)
- SEMA3C (semaphorin 3C)
- RIPPLY2 (ripply transcriptional repressor 2)
- NKX3-1 (NK3 homeobox 1)
- FOXC2 (forkhead box C2)
- RIPPLY1 (ripply transcriptional repressor 1)
- SIX4 (SIX homeobox 4)
- SIX1 (SIX homeobox 1)
- TBX18 (T-box transcription factor 18)
- TCAP (titin-cap)

Identifier: GO:0061053
Parent terms: is a epithelium development; part of embryo development
Child terms with annotated genes: somitogenesis (19); myotome development (2); sclerotome development (2)
